Transcription factor: SRF (serum response factor)
Species: Homo sapiens
Database: TFLink, small-scale evidence

Targets (28):
- ACTA1 (actin alpha 1, skeletal muscle): chromatin immunoprecipitation assay, inferred by curator [GTRD, ORegAnno, PAZAR, ReMap, TRRUST]; PMID 1922033, 29126285, 26578589, 18971253, 15623502, 27924024 and 2 more
- CFTR (CF transmembrane conductance regulator): inferred by curator [TRRUST]; PMID 16170155, 29087512
- CREB1 (cAMP responsive element binding protein 1): chromatin immunoprecipitation assay, inferred by curator [GTRD, ReMap, TRRUST]; PMID 29087512, 1531519, 29126285, 27924024
- DMD (dystrophin): chromatin immunoprecipitation assay, inferred by curator [GTRD, ORegAnno, PAZAR, TRRUST]; PMID 26578589, 18971253, 27924024, 9032300, 29087512
- EGR1 (early growth response 1): chromatin immunoprecipitation assay, electrophoretic mobility shift assay, inferred by curator [FANTOM4_via_DoRothEA, GTRD, HTRI, ORegAnno, PAZAR, ReMap]; PMID 29126285, 15449318, 26578589, 20211142, 18971253, 27924024 and 1 more
- FHL2 (four and a half LIM domains 2): chromatin immunoprecipitation assay, inferred by curator [GTRD, TRRUST]; PMID 29087512, 22456196, 27924024
- FOS (Fos proto-oncogene, AP-1 transcription factor subunit): chromatin immunoprecipitation assay, electrophoretic mobility shift assay, inferred by curator [FANTOM4_via_DoRothEA, GTRD, HTRI, KEGG_via_DoRothEA, ORegAnno, PAZAR, ReMap, TRRUST]; PMID 29126285, 27899662, 12242287, 2110922, 10777594, 27924024 and 17 more
- FOSL1 (FOS like 1, AP-1 transcription factor subunit): chromatin immunoprecipitation assay, inferred by curator [FANTOM4_via_DoRothEA, GTRD, ReMap, TRRUST]; PMID 29126285, 20211142, 27924024, 15806162, 29087512
- FXN (frataxin): chromatin immunoprecipitation assay, inferred by curator [GTRD, TRRUST]; PMID 20808827, 29087512, 27924024
- HMGXB4 (HMG-box containing 4): chromatin immunoprecipitation assay, inferred by curator [GTRD, ReMap, TRRUST]; PMID 27924024, 29087512, 29126285, 20511232
- KPNA1 (karyopherin subunit alpha 1): chromatin immunoprecipitation assay, inferred by curator [ReMap, TRRUST]; PMID 29087512, 29126285, 21131446
- KPNB1 (karyopherin subunit beta 1): chromatin immunoprecipitation assay, inferred by curator [GTRD, ReMap, TRRUST]; PMID 29087512, 29126285, 27924024, 21131446
- LMO7 (LIM domain 7): chromatin immunoprecipitation assay, inferred by curator [GTRD, TRRUST]; PMID 29087512, 27924024, 21670154
- MCL1 (MCL1 apoptosis regulator, BCL2 family member): chromatin immunoprecipitation assay, inferred by curator [GTRD, ReMap, TRRUST]; PMID 27924024, 29087512, 29126285, 9880563
- MMP14 (matrix metallopeptidase 14): chromatin immunoprecipitation assay, inferred by curator [GTRD, TRRUST]; PMID 12654640, 29087512, 27924024
- MMP2 (matrix metallopeptidase 2): chromatin immunoprecipitation assay, inferred by curator [GTRD, TRRUST]; PMID 12654640, 29087512, 27924024
- MMP9 (matrix metallopeptidase 9): inferred by curator [TRRUST]; PMID 19724058, 29087512
- MYH6 (myosin heavy chain 6): chromatin immunoprecipitation assay, inferred by curator [GTRD, ORegAnno, ReMap]; PMID 15933209, 29126285, 27924024, 26578589
- MYL9 (myosin light chain 9): chromatin immunoprecipitation assay, inferred by curator [GTRD, ReMap, TRRUST]; PMID 29087512, 19724058, 29126285, 27924024
- PLAU (plasminogen activator, urokinase): chromatin immunoprecipitation assay, inferred by curator [GTRD, TRRUST]; PMID 15514113, 29087512, 27924024
- PLG (plasminogen): inferred by curator [TRRUST]; PMID 15514113, 29087512
- PRRX1 (paired related homeobox 1): inferred by curator [TRRUST]; PMID 29087512, 18604245
- SAMD4A (sterile alpha motif domain containing 4A): chromatin immunoprecipitation assay, inferred by curator [GTRD, ReMap, TRRUST]; PMID 29087512, 29126285, 27924024, 16814806
- SERPINE1 (serpin family E member 1): chromatin immunoprecipitation assay, inferred by curator [GTRD, TRRUST]; PMID 15514113, 29087512, 27924024
- SMAD4 (SMAD family member 4): chromatin immunoprecipitation assay, inferred by curator [GTRD, ORegAnno]; PMID 21421563, 27924024, 26578589
- SMN1;SMN2: inferred by curator [TRRUST]; PMID 29087512, 15550677
- TAGLN (transgelin): chromatin immunoprecipitation assay, inferred by curator [GTRD, ReMap, TRRUST]; PMID 14970199, 29087512, 29126285, 27924024
- UBE2S (ubiquitin conjugating enzyme E2 S): chromatin immunoprecipitation assay, inferred by curator [GTRD, ReMap, TRRUST]; PMID 29126285, 29087512, 18780286, 27924024
